Organism: Pseudomonas aeruginosa PAO1
Source: Gene Ontology annotations
Aspect: molecular function
Evidence codes: IEA electronic annotation

Genes annotated directly (2):
- PA3043 (deoxyguanosinetriphosphate triphosphohydrolase): enables, IEA
- dgt (deoxyguanosinetriphosphate triphosphohydrolase): enables, IEA

GO term: triphosphoric monoester hydrolase activity
Catalysis of the hydrolysis of a triphosphoester to give a triphosphate group and a free hydroxyl group.
Identifier: GO:0016793
Parent terms: is a phosphoric ester hydrolase activity
Child terms with annotated genes: dGTPase activity (2)
